# Valence-Farazi cerebellar ataxia syndrome

Organism: Homo sapiens
Source: Rat Genome Database disease ontology annotations
Evidence codes: IAGP association of genotype and phenotype

An autosomal recessive cerebellar ataxia characterized by hypotonia, delayed motor development with mildly delayed walking, ataxic gait, clumsiness, and cerebellar hypoplasia or dysplasia on brain imaging that has material basis in homozygous mutation in the SKOR2 gene on chromosome 18q21.

Genes annotated directly (1):
- SKOR2 (SKI family transcriptional corepressor 2): IAGP from ClinVar; IAGP from OMIM

Identifier: DOID:0070721
Synonyms: VAFCAS
Parent terms: is a autosomal recessive cerebellar ataxia
